Organism: Pseudomonas aeruginosa PAO1
Source: Gene Ontology annotations
Aspect: molecular function
Evidence codes: IBA biological aspect of ancestor; IDA direct assay; IEA electronic annotation; ISS sequence or structural similarity

Genes annotated directly (4):
- pppA: enables, IDA PMID:17558395; IEA; IBA
- stp1: enables, IEA; IBA
- PA1782 (serine/threonine-protein kinase): enables, IEA
- tpbA (protein tyrosine phosphatase TpbA): enables, IEA; ISS

GO term: protein serine/threonine phosphatase activity
Catalysis of the reaction: protein serine phosphate + H2O = protein serine + phosphate, and protein threonine phosphate + H2O = protein threonine + phosphate.
Identifier: GO:0004722
Synonyms: serine/threonine specific protein phosphatase activity
Parent terms: is a phosphoprotein phosphatase activity
